part
Homo sapiens, Harmonizome dataset GeneRIF Biological Term Annotations

Set type: biological term
Association: gene-biological term associations from literature-supported statements describing functions of genes
Measurement: association by literature curation

Genes (1827):
DDAH1, BEST1, HBE1, DLL4, BCL6, KLF15, CRYAA, SHBG, DNM2, SIGLEC5, ARNT, CINP, U2AF1, CDH1, ZFYVE16, INS, JDP2, GSK3A, ADD1, NUPR1, NPHP1, MIR212, GABRG2, FBXO32, CFHR1,
IRS1, ENG, SERPINA1, MARS1, PDGFRA, SLC35B2, DES, NGF, CAV2, SLC23A1, THBS1, SLCO1A2, TFE3, SPHK1, ATXN3, PAK2, TFF2, ETV4, CAMKK2, ZG16B, MXD1, FOXO1, DOCK8, ARFGEF1, KCNT1,
F8A1, FASLG, SLC35B3, THOP1, AGT, KCNE2, HAX1, CARD16, NOTCH1, AICDA, HSPA9, PTHLH, EPCAM, DSP, TP53INP1, MIRLET7A1, WNT1, CD4, MPC1, NR5A2, ACTG1, MYLK, OLA1, VTN, SLC18A2,
RYR1, MYEOV, APOB, TDP1, IL7, POLH, MMP1, BAP1, TBC1D4, TRPV4, HDAC1, ERCC5, LAMA2, CXCL12, CD81, KCNA3, LIG4, GLS2, UCP2, SDC1, CFH, HSPA1B, ELAVL1, DHX9, SRSF2,
HOXA10, CASP14, MITF, HBB, WNT3A, SS18, EIF4E, LAMP3, ADM, NUAK1, TH, MIR663A, RIPK2, CCR4, SLC1A3, VCAN, FOXJ1, COPS5, DEPDC5, CCND1, EGR1, MIR145, PCNA, HSPG2, CRH,
UBE2S, TFF3, NOTCH3, EREG, MIR302A, ALOX5, SERPINE1, F3, UGT2B15, AURKA, UPF3A, PIAS4, CHUK, PHEX, CHEK2, FSCN1, GDF15, MYO5B, H2BC21, SKP2, ITK, CETP, STC1, HTR7, PIK3CA,
NFE2L2, RUVBL2, SLC11A2, CIDEA, CAV3, GRK2, CYP2C9, TNS2, SLC6A2, PRRT2, NPY5R, MIR335, CD59, KRAS, VEGFC, SOAT2, ACE, MUC5B, POLE, TNC, MAGEA2, USP6, IPMK, PTGS2, TMPRSS6,
MMP9, VAV1, CBLB, EIF5, DUOX1, C6, TP73, SFTPC, LEF1, GPS1, SPRY2, LEPR, ARL13B, ASAH2, IL23R, ACAN, GPNMB, RIGI, NOXA1, WSB1, SOX9, CNGA3, IFN1@, ATF3, ERCC6,
CD28, SSTR1, OSM, IL18BP, PRNP, ATM, FGF9, TBXA2R, KCNMB1, BCL11A, SOX2-OT, ERN1, TOP2B, IFNB1, KCNN4, MAP3K7, EIF4A3, ADAM33, DNMT3A, H3-3A, UFD1, PLIN4, TLR7, RBM14, PTPRC,
KLF4, SOD2, COL1A2, NUCLEOLIN, PRKCB, TSHR, CARD11, MCM5, PENK, CDC37, LCN1, LCN2, PRKCQ, PAPPA, CHRNB4, GAN, NOS1, CYBB, PTPN11, DIABLO, ICAM1, CHRNA1, PPARG, IVL, NCR3,
FCGR1A, CCL18, GSTP1, IL16, CHRNA7, CDT1, AR, HLA-G, TRPM7, CCR1, PSME3, TRADD, MIR222, IL1RN, MIR34A, APP, EPAS1, TARBP2, NPLOC4, MICA, SPSB1, SH2D1A, FANCE, IRF3, MAGEA1,
PROC, MRPL12, CPB2, SNX27, RBMY1A1, WNK4, MAP3K12, TNRC6C, LINCMD1, HK2, HLX, GBF1, CACYBP, PA2G4, NME1, CIBAR1, SMO, CC2D2A, VIP, CLDN10, ANPEP, PDE4A, FPR1, GAS6, SERPINB5,
SLC6A4, DFFA, AMFR, DMPK, IGFBP1, PLA2G4A, TBP, BTG2, VEGFD, MIR365B, MIDEAS, SLC35D2, BMI1, H2AC21, RAB29, RELA, RAN, C3AR1, CCL20, PTK2, IL11, TCF3, MTHFR, DKK1, MIR1-1,
BCL11B, RAP1A, MAP1LC3A, PFN1, HCRTR1, PRKACB, BST2, RETN, CDC45, SMAD4, EDNRA, MIF, CNDP1, HNRNPA1, HAUS8, FASA, PLAUR, RACK1, ARG2, CPEB1, PRKCE, SOD3, WWTR1, CASP2, TOP2A,
PRPF40A, AKR1C3, IGFBP7, MZF1, TBK1, POLL, S100B, DAPK1, EBI3, SPIRE1, STK11, NTNG1, KMT2E, AKT1, CSF1, USP11, BDNF, SLC4A1, TF, AGTR1, TNFRSF6B, TSC22D3, GABRA6, FADD, KCTD15,
MIR192, SLC2A3, NRAS, CYP2B6, SERPINA3, IRF7, ACP1, AFP, E2F1, LARP6, TGFBI, LMO4, SPG11, FGF1, MYC, PTGIR, PTPN6, MUC3A, TNFRSF10A, POLA1, ASS1, CEBPA, CASP6, PODXL, CHRNA6,
HAVCR1, POU1F1, EML4, MUTYH, SIRT1, IL13, KCND2, CENPE, SCNN1B, HSPA5, SCN10A, TPH1, AQP5, DDR1, MME, FCGR2A, SRSF10, ITGB4, IL18R1, DSPP, PEBP1, TP63, E2F6, SUMO1, VLDLR,
ACTG2, ZPLD1, TRPC3, NTSR1, CST3, SLC23A2, OFD1, MIR494, MT3, PER1, OAS1, KAT5, CTSB, APOA2, MDM4, HHEX, MIR146A, IL33, GRM1, MAPK7, HNF1B, FGF2, LMNA, PIH1D1, MYD88,
MSX2, ERBB2, HMOX2, FOS, IGF2R, IL12B, MACF1, MGMT, CXCL14, FOLR1, NOG, SMPD1, ESR1, MAP2K2, KRT19, SYVN1, HIF1A, TLR9, F10, MMP2, CSNK1D, MIR21, FTO, CYBA, CUL3,
MMS19, GAST, HEXB, GSTT1, SNX1, APEX1, SLC2A1, NAPA, TLX1, FHIT, SLC12A7, FAS, CYP2A6, FXYD5, CXCL10, TNF, SEC31A, NUP214, ADH4, FYRD1, IDO1, KMT5A, BTRC, BRD4, DLL1,
MIR221, NEWENTRY, CLIC4, CENPH, LOXL2, MIR100, NAMPT, MUSK, KIR2DL2, CCND2, ASPSCR1, GLUD1, SET, BCL2L1, IL17RD, USF2, EIF3A, TWNK, LARP4, MTRR, MYB, DTNBP1, ITPR1, CCDC6, LNX1,
CX3CL1, MKI67, ARF4, ABL1, ILK, SNAI1, HLA-A, LGALS7, ADCYAP1, RIOK2, CCL26, F7, PSEN1, SERPINB4, PPP1CC, SEMA3B, CD46, MIR383, MIR138-1, NPHP4, PON3, SRSF1, SCHLAP1, MAPK8, IRAK4,
JAZF1, TAP1, JUND, IFRD2, SPRY1, HCRTR2, FOXH1, CCDC80, SLC6A3, TOP1, SMAD7, PLA2G6, HOXA9, SFRP1, ZNF160, HP, TIMP3, FOXA1, MIR195, ANO2, ENPP2, VCP, NFKB1, NEDD9, MIR424,
CFTR, SMC6, BSG, FGF23, MMP13, SLC31A1, PHB1, IL17F, PLCB1, TRIB3, ERBB3, KMT2D, CHD6, IGFBP6, NR1H4, EIF3E, SLCO1B1, HJV, EDNRB, BMPR2, AREG, PVR, S100A4, CHD5, CRP,
CBS, SLC1A5, IL10, ABCB9, HDAC6, OPRK1, ZNF804A, FCN3, ANXA1, IGFBP3, SCN5A, TNFRSF8, MEN1, CALM1, PKD2, ACTB, SLC46A1, CLSPN, CTNNAL1, ATF6, DHODH, AXL, CHRM3, HFE, VDAC1,
TNFRSF11A, PTPN22, EPOR, UBA52, MAPKAPK2, JAK3, CD47, CLDN3, FUT1, NCBP2, SNRPC, KLF5, IRF5, ANXA2, MAGEA4, SP4, ITGA3, NQO2, VASH1, EBAG9, PTPRZ1, HSPA1A, OLIG2, DMKN, ABCB1,
DYSF, ROCK1, TGFB1I1, LGALS8, GCLC, STAM, ITGA9, ADORA2B, GATA3, P2RX5, PTN, CHRNA5, EIF2AK3, TBXAS1, BNIP3, FOSL2, ABCC1, MIR7-2, MIR181B1, ST6GAL1, ANKRD2, CDKN1A, NCF1C, PPARGC1A, DEFB4A,
MIR181A2, SLURP1, SMG1, PSMD4, NOS2, CHRFAM7A, KCNQ1OT1, ZNF268, CACNA1F, MSH3, SMC5, SRF, CSNK1A1, MIR449A, FOXM1, CCR5, SPARC, KRIT1, CDK6, CHD7, CMTR1, MIR365A, PPARGC1B, MDC1, ACKR1,
TPM2, C8B, MIR920, LGR5, SCARB1, CENPA, UGT2B17, ADH1B, CASR, NOX4, CCL5, FCGR3A, RUNX1T1, MYBPC3, ZBTB16, MBD2, MIR23A, INSR, DUSP1, GNMT, NOX1, DRD5, EIF2AK4, PRKN, FMR1,
SPINT2, PLA2G2A, JAG1, LOX, NCOA3, PRKCZ, RAD51, PROS1, SEMA3A, TNNI2, PRMT1, GLI2, CCNA2, IAPP, KCNQ1, MIR124-2, ZFP36, SLC34A1, SOX2, APOBEC3G, CASP1, CCAR2, TNFRSF4, CD40, EPS8,
CLIC1, TFAP2A, HMMR, RNF2, CDKN1B, RNASEL, CHEK1, BAG5, PRL, SEC23IP, PDIA3, FGFR3, C5AR1, GMNN, IL1A, TLR2, ACTA2, TLE3, GUCY2D, EIF5A, ALCAM, MPL, TRPV1, PRODH, SLC18A3,
CREBBP, EZH2, LAMA5, GLI1, LYPD3, POLR2E, CD79B, XRCC3, FCN1, GDF1, HNMT, NCOA2, PPP1R12A, NUP153, NKX3-1, MIR130A, HGF, MEIS2, COTL1, ITGB3, MLH1, SULF1, APOM, VKORC1, RPS6KA3,
DCN, WRN, AMOTL1, MIR320A, L1TD1, DCBLD2, PAK1, POR, SLC15A1, UBA7, SELP, FN1, ADAM17, SERPINF1, CAPN1, ITGB2, PDRG1, TENM1, KCNH2, MIR124-1, ENO1, MIR135A1, NOD1, GP1BB, NCEH1,
MMACHC, CFL1, DOK5, KCNE1, SCNN1A, BBC3, LIG1, RAC1, ICMT, PRDM2, RECK, YAP1, IL13RA2, GPX1, ALDH2, PKM, PSIP1, CDC42, NDEL1, GAPDH, BIRC5, OXTR, BID, NRG1, CYP1A1,
FGF10, ID2, MIR522, ACP3, EIF4G1, CLU, GSTM1, BHLHA15, STAT5B, NPPA, SP100, IL36A, GLP1R, CCNB2, OXCT1, PSME2, ARHGEF2, BRMS1, POU5F1, ARHGAP24, AGRN, CUL7, KLF1, TIMP1, ICOS,
SST, STXBP3, ULK1, NEDD4, CASP8AP2, PPP5C, PLAGL1, ITGA5, SCNN1G, ELP2, PPP1CA, CLCN5, KNG1, DST, MUC4, BRCA1, ACVR1C, NOS3, SP1, NPR1, RPAP3, P2RX7, NCOA1, SAMHD1, TGFBR2,
RB1, ADORA2A, MIR98, POLK, BCL2, AMER1, CDH3, CTIF, SLC39A6, CDKN2B-AS1, MFN2, FMNL1, CSPG4, VEGFA, LRP1, RD3, MCL1, PARP1, LIN28A, FOLH1, SMPD2, HNRNPC, NR3C2, MYL1, MIR193A,
RFT1, FGF3, MIR16-1, URI1, ERCC1, BAX, BAG6, PINK1, MAP3K20, CPD, LGALS1, FHL2, PTX3, MIR214, SLC1A1, HNF4A, PCSK6, MDK, APH1A, GRM5, MBL2, MIR7-3, SLC6A1, BRCA2, ERCC3,
KISS1, PIK3CG, ATR, SLC5A1, ODAM, IL12A, SLC27A3, TGFBR1, SOD1, LPL, RGS4, PXN, TRIM28, GNAS, RAPGEF3, ADAM9, LRP8, ATP2A2, MUC1, ANGPT2, XRCC5, NOL3, MCM7, PRDX6, KDM3A,
PTPRM, SALL2, PRKG1, ABCG2, NR3C1, MIR210, BRAF, LYN, KIR2DL4, MECP2, HBEGF, ELK1, PNLIPRP2, SLC9A1, NEK1, CLOCK, SLC6A19, VWCE, CTSL, PRF1, CCR6, TBX21, PON1, CREB3, SGK1,
LBP, IL18, CCNDBP1, MAPRE2, UBA6, SLC11A1, BCAR3, EGF, SYTL2, ERRFI1, VCAM1, MIR204, DCLRE1B, TP53BP1, IGF1, TRPC4, CCNG2, STAT2, RGS2, AKT2, CYP2E1, INHA, YWHAB, NPHS2, SCYL1,
RNF31, CYTH1, UBA1, CXCR4, HSPA2, KLF2, PRAME, PTEN, KLF9, ASIC1, SNCA, HOXB7, NPC1L1, ARF6, GP6, PDE4D, TP53, PMP22, RHOA, CCNB1, CTCF, POMT1, FGB, ABCA1, TRRAP,
UGT1A1, MUC2, PRKD2, XIAP, ESR2, CNTNAP2, TGFB2, COMT, NOD2, FYN, RRAD, MT-CO2, MIR1-2, GCK, CASP8, TERT, NFATC1, HSD3B2, SOST, RUNX2, PSAP, SLC52A1, EHMT1, CXCL8, IL7R,
LMNB1, PRKAA1, SLC7A9, NEB, CASP3, CSF3, DNM1L, NUSAP1, PDE10A, VAMP2, TGM2, TPM1, SPP1, TIMELESS, GBA1, SOCS3, POLM, ZC3H12A, LRAT, SCN1A, ERG, CAPN2, NUAK2, PDX1, VHL,
DAB1, CD38, KLK6, AFF1, LEP, RPS6KB1, TGFB1, KEAP1, ARHGDIA, CYP7A1, TIMP2, CACNA1C, CXCL11, NPPC, APOE, ZEB1, KCNK2, SELE, SLC36A1, RAD9A, AMOT, CMTM2, COL16A1, PDGFA, IGF1R,
IFNGR1, ARL6IP5, MIR205, CRK, AQP4, CD209, CRHR1, STAT1, GLUD2, HBG1, DLX4, HR, RPSA, FYCO1, ERCC4, MAP2K4, NCBP1, CAV1, MYOT, KLF6, CELF2, TBC1D24, MPO, SCGB1A1, FAAH,
ZNF217, KDM1A, MTOR, ADIPOQ, PRSS21, LRRK2, HES1, MIR452, CCM2, MIR124-3, PEA15, UHRF2, GCLM, ACAP1, MIR203A, ABCB4, NFE2, SNAI2, FABP1, PREP, DAB2, PYY, GAL, PDCD4, NSMCE3,
MIR20A, CEBPB, SACK1D, ROR2, PKIG, IL15RA, SEC24A, LDLR, CYP2C8, UPF1, FGL1, PRLR, BACH2, CERS5, MUC5AC, OSBPL3, SGPL1, FOXP3, SLPI, NTRK1, APOC1, FIS1, PRDX1, HIF1AN, CDC7,
PCSK5, FUS, HIBCH, IL12RB1, XRCC6, FLT3, TSC22D1, MMP26, CEBPG, PRKACA, POLR2A, CYP24A1, TOMM40, CD1D, UXT, FRG1, NCOR2, ALK, PTH, MAD1L1, LONP1, F11R, ADAP1, HSP90AA1, GATA6,
CUBN, MB, LGALS3, MIR27B, STK25, TPH2, UHRF1, FLT1, CTNNA1, MIR1915, AZU1, FKBP5, SMAD3, MIR497, CD274, PPARA, MRE11, CYLD, TFPI, KLK14, MMP3, RUNX1, SIRPA, SCG2, MIR31,
F5, CTNNB1, SIK1, GDF9, ETS2, TUBB1, DMD, UCHL1, MIR15A, RBP4, TARDBP, STAT3, HLA-DQA2, MMP7, PTPRJ, VIM, DRD2, IFNAR1, USF1, SIRT3, RPLP0, BMP2, MUS81, NF1, GHR,
PBRM1, C5, HNF1A, MYCN, STAT6, LUM, CDKN1C, HMOX1, NEK6, GDF11, SRSF3, KMT2A, NUDC, PTPN1, NR0B1, AHR, DUOX2, PIM1, CDH2, GHSR, MASP1, IKZF2, TRAM2, PI3, VWF,
STAB2, BMP4, MSH2, MIR126, PKHD1, PARK7, MIR193B, CNR1, IL15, PROCR, CRYAB, BCL2L2, NR1H3, CGA, MIR9-1, SQOR, MYL4, MCPH1, FPGS, CFLAR, PPP1R8, TPSAB1, MIR184, MIR24-1, MET,
S100A12, BTNL2, TNFRSF12A, FLNA, PON2, ADCY3, C3, ATP12A, DNMT1, GDF3, ALB, S100A7, IL2RA, PAX3, INPPL1, CBL, CADM2, ILF2, HRH3, LAMA4, PPARD, CYP2C19, NFYA, CD74, DLG3,
SPRY4, AGER, AURKB, BGLAP, IL2RG, MIR155, MIR93, GLRA1, REL, TGFA, IPO7, DEK, CSRP3, KAT2A, PLAU, SEPTIN7, PCSK9, YY1, CDK2, HBA1, CCN2, H2AX, NCAM1, EP300, LAG3,
RNASE3, SF1, DDB2, ELAVL4, CD36, NFIX, CDK5R1, GSK3B, PRDM5, BACE1, SERPINB3, SHH, FASN, PAX5, RREB1, RSPO2, IL2, FCN2, PTCH1, NOXO1, CTSK, CDH23, CSF2, FOXC1, CSMD1,
CORO1A, TYMP, RBPJ, GFI1B, C9, BIRC2, SLAMF7, ADRB2, KIF18A, CAVIN3, PRG4, IL1B, CCR2, MAL, WNT5A, CSF3R, JMY, IDH1, LPA, IGFBP2, CALD1, INTS3, PRKCA, NEURL1, DUSP4,
MDM2, IL31, HLA-DQB1, MAPK1, UTS2, ZRANB2, FLII, DNM1, BCL2L11, PPP1R14A, SLC12A3, ADAMTS13, PIBF1, MIR7-1, RGCC, SELPLG, ASB2, SP7, CFHR3, SP2, TPP1, CREB1, SPG7, PFDN2, AKAP9,
PPP6C, F2, RAB11A, POLD1, KCNG4, C7, RHOU, TNFRSF21, ZFP36L2, GC, CDX2, ETS1, MEF2D, PARS2, KCNA5, NR5A1, TFF1, NOTCH2, GPI, NEDD4L, CD14, IL6ST, ATAD3A, CNP, IRAK1,
HSPB1, SIVA1, CETN2, ITPR2, APTX, C4A, GHRL, ITGB1, RUNX3, RUVBL1, COLQ, CSF1R, AVP, SGCE, PALLD, H3-4, RBP1, OSTC, NRP1, CYP3A4, TCAP, SOCS1, CXCR3, USP7, UIMC1,
APOA1, TLR3, CHAC1, ILF3, EPHA2, ETV6, IGHA1, CKM, GREM1, IL33R, CLCA1, TNFSF12, IFNG, HMGA2, ADA, MIR502, CDC25C, IL6, MIR27A, ITGB8, HLA-DRB1, ATP7A, CCL22, IL22RA1, NUF2,
CCN1, PLG, JUN, PLAT, DERL1, TLR4, KDR, EGR2, ADGRB3, TNFAIP6, VIPR1, KDM5A, GABBR1, EGFR, INHBA, SLC22A5, RASSF1, PPRC1, PIAS1, MAPK3, MAVS, ITGA6, SREBF1, NCOR1, TBX19,
FZD1, CHRNA3, EDN1, NR1H2, DEPTOR, PROM1, MAP2K5, MAP2K1, PDGFC, KAT2B, ERBB4, GAB1, ID1, CCL7, MAPK14, KMT5AP1, JAK2, PSMB1, PTPN3, RELN, SLC1A2, SP3, LCAT, SYTL1, GRIK3,
CCAR1, F13A1, PFDN6, MIR30A, DAD1P1, IKBKB, LCK, RBMX, XPO1, NAT2, EPHA4, CR1, SCN9A, CD40LG, CD44, RBX1, FOSL1, ATP5PF, CAMP, IGFBP5, FST, NR2F2, FLRT2, OGG1, BRCC3,
MYRIP, SALL4, DDR2, PGR, MASP2, OCA2, LILRB1, WTIP, PTTG1, BUB1B, ARID4A, ID3, POSTN, GJB2, SLC12A2, DND1, TNFRSF11B, PDPK1, PABPC1, PI4KA, RLN1, PLCZ1, ITGAM, RXRA, SMPD3,
CEP68, GFAP, RHOC, MCM9, TEK, PRSS36, KCNMA1, LHCGR, SLC29A1, ELANE, TXNRD1, ADAM29, MCM2, CCL2, SCN3A, FEV, MIR99A, IL27, MMP14, MOG, TIA1, CTTN, JUP, HRAS, MYH9,
HSD11B2, UPF3B, EPHX2, MAPT, RXRG, CYP2D6, DNAAF10, MIR22, NCF2, BIRC7, ITLN1, CHAF1A, CHFR, DMBT1, BAD, GAK, EPHB1, PRKCD, ATF4, HSPA8, INIP, B3GAT2, F2R, HOTAIR, PDGFD,
RPS6KB2, MIR24-2, COL1A1, POMC, FCER2, CSTF2, FAT4, PDGFRB, ZAP70, MLH3, HTR2A, WT1, ITGAV, IGF2BP3, CXCL5, KRT18, RET, IKZF1, FOXG1, FGFR2, C6orf120, APBB1, CARTPT, U2AF2, BMP10,
PPP2R2B, SH2B3, CENPI, EZR, TUSC7, SCGB3A2, POLRMT, CDKN2A, TRAPPC2, MIR5787, NLRP3, NTF3, STAU1, CASC3, KCNJ5, MAPK12, TTR, ALOX12, HDAC7, EIF2AK2, PRDX4, SRC, LIF, MX2, GJA1,
RASD1, ORC1, SRA1, HTR4, MAP3K5, VRK1, F11, SCGB2A2, SIGLEC14, MIR363, HLA-B, NFKBIA, FDPS, HTRA2, KRT1, GABBR2, TLE1, WWOX, DDB1, JADE1, NPFFR2, OTULIN, TUG1, GNAI1, PDCD1,
CADM1, ITGA2, CYP11B2, APC, BIN1, PECAM1, PRKACG, BUB1, CYP19A1, NTRK2, CCL24, IKBKE, RPL10, APCS, CLDN5, ADCY6, SLC5A5, KRT8, ARAP2, LCE2B, MIR29A, VDR, HLA-DQA1, MMP8, TNFRSF1A,
SLC52A3, CLDN18, PICALM, HEY2, PRDX3, IL17A, ENO2, CDC42BPA, CASP7, RELB, CD79A, CCKBR, DDIT3, GALE, ADM2, HIPK2, CLRN1, PRTN3, TUBB4A, SHC1, CKAP4, PTRH2, FOXO3, LGALS9, HMGB1,
NEK7, MC4R, PRDX2, PLAGL2, SERPINB2, NEU2, SQSTM1, KLK5, PRKD3, RGS3, NBEA, IGF2, MIR23B, NPAP1, TNFSF10, DNTTIP1, SH3GLB1, PML, EIF4EBP1, GMDS, CUL2, PPP2R2C, PPP1R13L, FSTL3, HAVCR2,
SH3GL1, MX1
